divalent metal ion transport
Homo sapiens, Harmonizome dataset GO Biological Process Annotations 2015

The directed movement of divalent metal cations, any metal ion with a +2 electric charge, into, out of or within a cell, or between cells, by means of some agent such as a transporter or pore. (Gene Ontology, GO_0070838)

Link: http://amigo.geneontology.org/amigo/term/GO:0070838
Set type: biological process

Genes (232):
ADRA1A, ANK2, ANXA6, ASIC1, ATP2A1, ATP2A2, ATP2A3, ATP2B1, ATP2B2, ATP2B3, ATP2B4, ATP2C1, ATP2C2, BHLHA15, BSPRY, CACFD1, CACHD1, CACNA1A, CACNA1B, CACNA1C, CACNA1D, CACNA1E, CACNA1F, CACNA1G, CACNA1H,
CACNA1I, CACNA1S, CACNA2D1, CACNA2D2, CACNA2D3, CACNA2D4, CACNB1, CACNB2, CACNB3, CACNB4, CACNG1, CACNG2, CACNG3, CACNG4, CACNG5, CACNG6, CACNG7, CACNG8, CALCRL, CALHM1, CAMK2A, CAMK2B, CAMK2G, CATSPER1, CATSPER2,
CATSPER3, CATSPER4, CAV1, CCL19, CCL21, CCL3, CCL5, CCL8, CCN2, CCR1, CCR5, CCR7, CDH23, CHERP, CHRNA10, CHRNA4, CHRNA9, CHRNB2, CLCA1, CLDN16, CNNM2, CORO1A, CRACR2A, CRACR2B, CSN2,
CUL5, CYP27B1, CYSLTR1, DDIT3, DRD2, ERO1A, F2R, FGF2, FKBP1A, FKBP1B, FYN, GAS6, GJA4, GPM6A, GRIN1, GRIN2A, GRIN2B, GRIN3A, GRIN3B, GRM7, HTR2A, HTR2B, HTR2C, IBTK, IL1RAPL1,
ITGAV, ITPR1, ITPR2, ITPR3, JPH1, JPH2, JPH3, JPH4, KCNJ2, KCNN4, LCK, LOXHD1, MAGT1, MCOLN1, MCOLN2, MCOLN3, MCU, MCUB, MCUR1, MICU1, MICU2, MMGT1, MRS2, MS4A12, MYB,
NALCN, NCS1, NFATC1, NIPA1, NIPA2, NIPAL1, NIPAL2, NIPAL3, NIPAL4, NMUR1, NMUR2, NOL3, NPY, OPRM1, ORAI1, ORAI3, P2RX1, P2RX4, P2RX7, P2RY12, PANX1, PDE2A, PKD1, PKD1L1, PKD1L3,
PKD2, PKD2L1, PKD2L2, PKDREJ, PLCG2, PLCZ1, PLN, PPP3CA, PRKCB, PRKCE, PSEN1, PSEN2, PTPRC, RAMP1, RAMP2, RAMP3, RASA3, RYR1, RYR2, RYR3, SARAF, SELENOK, SLC11A1, SLC11A2, SLC24A1,
SLC24A2, SLC24A3, SLC24A4, SLC24A5, SLC25A25, SLC30A1, SLC39A14, SLC39A8, SLC3A2, SLC8A1, SLC8A2, SLC8A3, SLC8B1, SLN, SMDT1, SRI, STIM1, STIM2, STOML2, TMC1, TMC2, TMEM165, TMEM266, TMEM37, TPCN1,
TPCN2, TPT1, TRDN, TRPA1, TRPC1, TRPC3, TRPC4, TRPC4AP, TRPC5, TRPC6, TRPC7, TRPM1, TRPM2, TRPM3, TRPM4, TRPM5, TRPM6, TRPM7, TRPM8, TRPV1, TRPV2, TRPV3, TRPV4, TRPV5, TRPV6,
TUSC3, VDR, XCL1, XCR1, ZDHHC13, ZDHHC17, ZP3
